# nuclear lumen

Organism: Sus scrofa
Source: Gene Ontology annotations
Aspect: cellular component
Further genes annotated only to more specific terms: 2820
Evidence codes: IEA electronic annotation

The volume enclosed by the nuclear inner membrane.

Genes annotated directly: located in, IEA (53):
A0A287AP59 A0A5G2QGV0 A0A5G2R9I0 A0A8W4F6Q3 A0A8W4FLH5 A0A8W4FM57 ADAR CUL2 CXXC1 GINS2 KAT8 LIG3 LMNA LOC100152623 LOC100516615 LOC100517161 LOC100738050 LOC110261314 LOC110261320 LOC110261321 MCM2 MLH1 NCAPD3 NCAPG2 NEK2
NKTR POLE2 POLR3B PPIG PRPF40B PUS1 RBAK REV3L SATB2 SF3B1 SMC3 SYNE2 TNPO1 TRIM24 WAPL ZNF146 ZNF248 ZNF268 ZNF300 ZNF354B ZNF404 ZNF410 ZNF473 ZNF502 ZNF544
ZNF630 ZNF667 ZNF879

Identifier: GO:0031981
Parent terms: is a intracellular organelle lumen; part of nucleus
Child terms with annotated genes: nuclear exosome (RNase complex) (13); nuclear chromosome (169); nucleoplasm (2491); nucleolus (680); nuclear matrix (66); nuclear proteasome complex (1); nuclear periphery (19); perinucleolar compartment (3)
